# Smoking

Organism: Homo sapiens
Source: Enrichr library PhenGenI Association 2021
Set type: genes mapped to variants associated with a trait
Resource: https://www.ncbi.nlm.nih.gov/gap/phegeni

Genes (937):
LOC101929566, ARHGAP28, IRX4-DT, PPIA, ITGA4, DHRS4L1, NECTIN3, HYKK, RNA5SP171, SHISA9, NAP1L4P2, UBA52P7, CADPS2, PAK5, BDH1, TACR3, ENC1, RPS10P16, ATP5MC1P3, PTPA, NTRK2, HS6ST1, PIK3R5, ANKRD7, GIMAP6,
CACNA1C, ESR1, SEPTIN11, YWHAZP5, GABRB3, U2AF2, CALN1, LOC102724596, MTND4P25, LINC00458, ARL2BPP5, UBAP2, PGBD3P4, CYB5B, DGCR6, RPSAP47, COL6A1, RTEL1-TNFRSF6B, DENND2A, RBFOX3, SIX3-AS1, NPY, SASH1, TTYH2, SLC24A3,
FAM163B, GRB10, OFCC1, SETD7, RNA5SP431, MTND5P30, IGF1R, SCFD2, GOLGA8G, THSD7B, SEBOX, ARSG, RRAGB, DIO2, DOK6, RDH16, LOC101928446, GOLGA2P9, LINC02901, UBQLN4P2, KCNA4, NPAS2, DYM, UBE2V1P9, CYP2A7,
RPS6KA2, LINC00469, GRM5, NELL1, PABPC1P2, CDH9, NFATC1, PLXNA4, PRR23E, TECRP2, APOOP5, KSR2, SOWAHB, FDPSP5, PKM, FAM3C2P, DSCAM, RNU7-18P, FCF1P3, CDAN1, MRLN, MIR2467, ELFN1-AS1, RPL7AP56, PAICSP7,
RPS26P39, TENM3, RPL26P21, RPL7AP33, RNU105B, RSL24D1P2, GAPDHP70, FAM169BP, SMIM19, MIR4723, RPS27AP1, CSTP1, RAB33B, LINC01478, RPL5P20, LINC01108, AKAP6, LRFN5, ADH5, HSPA12A, FAM13A, PTPRJ, ITPR1, ALG1L1P, TXNDC11,
TRHDE-AS1, OSR1, FOXK2, RPL9P28, CHD9, MINAR1, METTL4, BIN2P2, SPMIP3, TWIST2, LINC00052, NEDD8, UBR2, PIK3CB, ELF2P3, ESM1, LAMA5, EMB, RNA5SP353, RPS6P6, KCNN2, CNTN4, TUBA8, CAPN13, PDE7A,
ADAMTSL1, TSHZ1, CBX3P6, CACNA2D4, PALS2, ATP5MGP4, GNG7, AGBL1, KCNJ2, RNA5SP406, PBDC1, SLCO3A1, OXTR, MIR4328, ZNF652, MECOM, EIF2AK2, DNMT3AP1, EXOC6, ELMO1, PAGE3, MAPRE1P2, CYP2B6, ST8SIA2, YBEY,
PLK2, PISRT1, UBL5P3, GPR174, GYPA, LINC00607, RPL21P101, MIR4465, MIR548AQ, EMC10, RNA5SP348, GPC5-AS1, QTMAN, CAMK1D, ADCK2, P2RY10BP, AIFM3, EYA4, VPS13B, LINC00276, HHEX, COL13A1, TRPC3, LINC00615, SPP2,
USP31, RPL35AP34, RAD18, ABCA6, PWWP2B, CXCL13, VWF, NDP, KIAA1210, DOCK1, ADARB2, PDE11A, TOP1, EEF1A1P25, MGMT, CD96, GPAM, AHCYP5, CYP2B7P, LINC01250, SORCS1, TRIML1, PLEKHA5, LOC90768, RNA5SP189,
RNA5SP484, TRPM6, HECW1, FAM216B, CISD1P1, CLLU1-AS1, PRMT3, TREM1, TRPM3, ZFAT, HNRNPA1P47, RNA5SP36, NRG1, MAOA, CARM1, KCNE4, GPC6, HMGB1P47, NCOR1P1, ADAMTSL3, HERC2P6, PHB1P14, RNA5SP231, MAGI2, SPTSSA,
MCHR2-AS1, RPL10AP7, SLC6A10P, IKZF4, AGBL1-AS1, TRIM36, CDYL2, RPL15P22, TECRL, CYP2G1P, EGOT, XXYLT1, RPL21P106, RPL12P24, KRT8P17, SUGCT, NECTIN1, RPS26P51, RPL21P13, ARL2BPP7, FGGY, TAPT1, NTRK3-AS1, EFEMP1, MN1,
MRM3P1, OR5AN1, LOC101928266, ZSWIM3, RNF10P1, CBLN4, LINC00929, MESTP3, PINX1, RNU7-6P, BBX, MIR99AHG, GTSCR1, MATN1, DNM1P37, CICP17, RPL18P11, MTCL1P1, CYP2F2P, SIRPA, SCGB2A1, DBH, TRAF6, NANOGNBP1, MIR4801,
MIPEP, KCNQ1DN, RPL17P14, TG, LINC00327, CEACAM5, RPL21P61, RPS6KA2-AS1, PTPRD, LBH, SERPINB8, CHP2, RARRES2P8, SEC11A, SUMO2P2, RFC5, ANO5, ADRA1D, LOC284241, PRKCI, BLTP1, LINC00558, SUCLA2P2, ZFPM2, PTCHD1-AS,
IREB2, CALM2P1, STX18-AS1, CST5, CHRNB4, RREB1, CCDC154, GLRX5, LPXN, FAM20A, H2AZ2, CDH23, LOC101928387, PMFBP1, KLF8, DDX39BP1, CELF4, LINC00548, ATP6V0D2, NOL4, RNA5SP326, TRAPPC9, STS, MAT2B, MIR5704,
MYRIP, BNIP3P23, PNPT1, LILRB4, SPOCK1, CHRNA3, LOC401040, BCL2, YWHAG, ASNSP3, CHRNB3, TRC-GCA5-1, TRC-GCA6-1, LRRTM1, TRK-CTT1-2, RNA5SP156, HMGN1P34, ANXA5, PSCA, HSP90AB2P, CPPED1, LINC00583, DNAJC1, MAGEL2, DNAJB6,
VN1R73P, LHX2, PLA2G4E, LINC00707, BDNF-AS, XKRX, ZNF93, LRRC32, HLA-T, ATP6V1G1P7, LOC339298, ALG1L9P, ZSWIM7, NR4A2, WNT2, RAB4B-EGLN2, TMPRSS2, GALNT13, RNU7-65P, MRPL46, POM121L12, MIR3125, MIR378C, MEMO1P3, FBP2,
EFNA5, SOCS5, KRT18P51, RNA5SP271, UQCRHP4, HNRNPA1P11, CACNA1C-IT3, BEND2, GOLGA8S, CDH10, HS3ST2, SDR9C7, TUSC1, PUS7P1, CEACAM3, RELL1, RPL5, RAB4B, RWDD1P1, LUZP2, NRXN1, ACAP2, EFHC2, HERC2P5, DPF3,
GLRX3, XYLT1, GSTT2B, EGLN3, SNX25, EEF1A1P17, CGAS, NUDT12, MOSPD1, HMGB1P44, ALPK3, MTCL3, RBL2, NACAP9, TRPC5, MYCBP2-AS1, DERA, RPL12P40, RPL23AP68, GAPDHP67, FSCB, SGCD, PDE6B, FAM133A, MAOB,
SMIM21, LPL, MIR2054, LINC01233, RBFOX1, DLC1, RPL12P39, PROK2, IQCJ-SCHIP1, MIX23P1, MIR4437, LINC01235, DYTN, RPL7P54, RPL24P9, CABLES1, SLC25A51P2, NPM1P28, COX6B1P2, ISCA1P6, COX6CP6, MKRN3, TAF1, GPR26, LINC00605,
TPH2, BPESC1, CHN2, PSMA4, MIR3668, TRK-TTT15-1, RTL3, RPS2P33, MAF, TRSUP-CTA3-1, SNRPD2P1, TSPYL5, LOC101929486, TEX26-AS1, MSNP1, GRID1, EMP2, NR2E3, GARIN3P1, RPS2P38, LINC00885, ADGRG2, ASIC2, FGF16, PAPPA,
CCNE1, HNRNPA1P20, HMGN2P26, ARMC1, GRM7, NPAS3, ASNSP1, LDHBP2, LINC00992, PWWP3B, CYP2T1P, EIF3IP1, SFMBT2, GLIS3-AS1, SLC26A4-AS1, TOP1P1, RNA5SP144, IMPDH1P11, PRLR, PTPRU, HSPB1, MORN5, RPL22P7, RPS15P6, ACOT12,
IRX2, KCTD8, MYT1L-AS1, ASB2, CDH19, MIA-RAB4B, NPM1P5, TMEM44-AS1, MEX3B, RPL21P50, RPL6P17, YWHAQ, RPS27P18, MIR1915HG, LINC01553, HSD17B3, CACNA2D1, MTND3P4, CICP9, GAMTP1, CACNG5, PLCB4, TP53TG1, DPYD, RNA5SP220,
HHIP-AS1, MYO16, SFRP1, LOC100996349, LINC01029, GTF3AP6, MIR4633, MIR1471, MTND4P17, ASRGL1, ADAMTS7, KIAA0087, SLC17A6, AUTS2, C6orf58, ITM2A, CYSLTR1, MTND2P20, RPS18P12, ZMAT4, PARVB, ATP13A3-DT, POP4, LOC101928912, ABCB10P4,
ZBTB9, RPL23AP76, BHLHE40, FRMD6, CYB5AP4, ATF7IP2, TOPAZ1, ATXN8OS, DIPK1A, FAM182A, PABPC5, SMIM23, IFTAP, GFRA1, TREML5P, MEMO1, LINC01266, OR10Q2P, CHST3, TNIK, CAAP1, MIR5011, OPCML, RBMXP1, LCLAT1,
SLC10A2, SNX18, PROS1, LOC101927018, ADCYAP1R1, RAB9BP1, NPIPA7, LINC02903, GLULP6, CYP2G2P, TMC3, KATNBL1P4, TBC1D8B, CHRNA5, BCHE, HMGB3P31, VN1R69P, VPS26C, SPCS3, CXXC4, LINC01118, RPL12P4, EEF1A1P39, EXT1, ABCD1P2,
SLC9A6, NEUROG1, CASC17, RPL30P9, GNPATP, RPS26P56, CAMKK1, SOS2, MIR634, MTND2P7, CYP2A6, ACTN1, LINC00922, CDH13, NTN1, SYNPR, ZFP64, CHD7, SCEL, CNTNAP4, USP34, PHF8, LDLRAD4, SBF2, WWOX,
LINC00587, KRTAP19-8, RBBP4P6, NAV3, NEDD8-MDP1, DCK, ZNF285, ABCA1, SORCS3-AS1, KCNQ1OT1, NLGN4X, VN1R105P, CNTNAP2, DYRK1A, MRPS21P6, ST3GAL1, LOC400620, DUXAP6, RPL32P28, PCDH7, MED12L, SOX21, KIAA1217, REPS2, ZBTB10,
TK2, EEF1A1P2, SPOCK2, CACNA1A, LINC00470, MAPK4, CSNK2A1, DOCK11P1, PTBP2, GABRG2, CDK19, TAFA4, FRK, NHSL2, DYNC1I1, RNA5SP166, FRY, PPIGP1, CPSF6, SV2C, CLYBL, MAL2, MIR325HG, LRP1B, SPANXN4,
CFAP418-AS1, FSHB, SEMA5A, LINC01140, DPY30, MIR548AE1, PLCE1, MIF, CUX2P1, EMSY, LOC102724092, GAS7, LOC158435, RPL32P35, EDIL3, FANCF, OR5BC1P, ETS1, MIR1255B1, ANXA2, HTR7, MAP3K5, TNFSF11, KRT18P3, MYO9B,
MCTP1, RNA5SP428, CACYBPP2, ASB5, DNAJA1P4, LOC101927797, CNTN3, HTR3E, DDI1, RPL7AP27, LOC101929432, AMD1, VCX, PLXDC2, SYT17, SLC16A14P1, DLGAP2, RASGRF2, PHF12, COL22A1, PRKG2, ACTBL2, CLIC4P1, ARL13A, FDPSP1,
ADAMTS3, SEL1L, LMCD1-AS1, PABPC5-AS1, KRTAP11-1, PCP4, HCN1, LINC01559, DAGLA, NAPG, RPL17P12, RPS3AP17, GRIP1, CDYL, TMEM114, MGAT4C, PIGG, PGAM1P1, AFG1L, IZUMO3, TCF15, ZNF460, BRF1, MIR924HG, MIR4460,
BDNF, CD38, TTC7A, SPHKAP, TRA2B, GCFC2, HECTD2-AS1, CD7, SLC4A1APP2, NUP58P1, TBX5, PLCB1, VSIR, KIRREL3-AS3, COLEC10, FOXP2, RNASET2, MIR3973, ARHGEF28, SIPA1L2, RNF103-CHMP3, RPS20P12, PTPRN2, TNK2, KIF4CP,
SPEF2, FLJ43879, LINC00917, EHBP1, TRPA1, C19orf12, TAL2, PDHA1, FBP1, NEK6, SFTA1P, CCDC6, MAD1L1, CYP2A7P1, LOC101927142, RPS17P8, LINC00395, TRMT9B, MUC4, MRPS36P2, FTLP9, MTND1P31, PGBD4P6, COMMD9, DCC,
UBE2MP1, HNRNPA1P56, CSNK1D, MIR4536-1, RNA5SP337, TMEM243, ITPR2, ASTN2, RUNX1, KCTD9P6, SCGB1D1, HNRNPA1P67, ADIPOR1P1, CPM, SLC1A1, EGLN2, FGF18, P2RY10, GRAMD1C, ARHGAP39, PPATP2, KRT20, TCL6, VN2R12P, SYNRG,
ADAM20P3, SOX5, GTF2H5, DAG1, MAPKAPK5P1, RPS6P15, RPH3AL, BNIP1, VTI1A, RNA5SP509, SNX2P2, ZNF737, PCDH9, VSTM2B, CBLN2, FKTN, KDSR, SALL4P5, PCCA, TPRA1, CAMKMT, CKS1BP2, JCAD, RTEL1, KRT18P18,
LOC100506207, RPL35AP15, LRP2, MAGEE1, RBMX2P4, BAK1, RAB5CP2, BCRP7, ATP5PBP4, SNX10, CTSL3P, PTCHD1, LARP7P4, TBX22, MRPL2P1, LOC642484, CBLB, GM2AP2, RPL7AP12, RRM2P3, CLSTN2, PROS2P, TBX3, TRIML2, SCHIP1,
RPL36AP49, FBXO33, PURPL, STK10, ARRDC3-AS1, OR52R1, LOC102724529, EIF2AP3, LINC00575, CACNA2D3, ATP5PBP6, WFDC11, SALL3, ERN2, FMN2, LINC00877, LRRC30, PSMA6P3, FRMD4A, LINC00290, ETAA1, SNX18P27, CXCL14, RANP7, RPLP0P11,
SERBP1P4, EEF1A1P21, LOC102723313, BANF1P5, SLC39A11, BTF3P7, RNF103, TRIM29, ZNF887P, SIRPB3P, SLC25A5P5, LINGO2
